Organism: Canis lupus familiaris
Source: Gene Ontology annotations
Aspect: biological process
Evidence codes: IEA electronic annotation

Genes annotated directly (1):
- KMT2A (lysine methyltransferase 2A): involved in, IEA

Further genes annotated to more specific terms (1):
- CDK5RAP3 (CDK5 regulatory subunit associated protein 3)

GO term: definitive hemopoiesis
A second wave of blood cell production that, in vertebrates, generates long-term hemopoietic stem cells that continuously provide erythroid, myeloid and lymphoid lineages throughout adulthood.
Identifier: GO:0060216
Synonyms: definitive haemopoiesis; definitive hematopoiesis
Parent terms: is a hemopoiesis
Child terms with annotated genes: definitive erythrocyte differentiation (1)
